PRDM2
Homo sapiens, miEAA, miRTarBase mature

microRNAs (24):
- hsa-miR-106b-3p
- hsa-miR-145-5p
- hsa-miR-188-5p
- hsa-miR-203b-3p
- hsa-miR-204-5p
- hsa-miR-211-5p
- hsa-miR-28-5p
- hsa-miR-3139
- hsa-miR-4504
- hsa-miR-4668-3p
- hsa-miR-4668-5p
- hsa-miR-488-3p
- hsa-miR-5195-3p
- hsa-miR-541-5p
- hsa-miR-542-3p
- hsa-miR-548c-3p
- hsa-miR-5681a
- hsa-miR-605-5p
- hsa-miR-6730-5p
- hsa-miR-6854-5p
- hsa-miR-6866-3p
- hsa-miR-708-5p
- hsa-miR-7154-5p
- hsa-miR-8065
